Compounds and their targets, Probes & Drugs
Organism: Homo sapiens
Each line gives the genes, then the name.

SCN9A (biochemical pActivity 6.0) -> PD191394
SCN9A (biochemical pActivity 6.0) -> PD191395
SCN9A (biochemical pActivity 6.0) -> PD191396
SCN9A (biochemical pActivity 6.0) -> PD191398
SCN9A (biochemical pActivity 6.0) -> PD191399
SCN9A (biochemical pActivity 6.0) -> PD191501
SCN9A (biochemical pActivity 6.0) -> PD191505
SCN9A (biochemical pActivity 6.0) -> PD191506
SCN9A (biochemical pActivity 6.0); SCN5A (biochemical pActivity 5.36); SCN1A (biochemical pActivity 5.92) -> PD191873
SCN9A (biochemical pActivity 6.0); SCN5A (biochemical pActivity 5.47); SCN1A (biochemical pActivity 5.51) -> PD191879
SCN9A (biochemical pActivity 6.01) -> PD189425
SCN9A (biochemical pActivity 6.01) -> PD190533
SCN9A (biochemical pActivity 6.01) -> PD191039
SCN9A (biochemical pActivity 6.01; cellular pActivity 6.01) -> PD189828
SCN9A (biochemical pActivity 6.01; cellular pActivity 6.01) -> PD191782
SCN9A (biochemical pActivity 6.01; cellular pActivity 6.01) -> PD192108
SCN9A (biochemical pActivity 6.02) -> PD189210
SCN9A (biochemical pActivity 6.02) -> PD190761
SCN9A (biochemical pActivity 6.02) -> PD191292
SCN9A (biochemical pActivity 6.02); SCN5A (biochemical pActivity 7.4); KCNH2 (biochemical pActivity 5.66) -> PD190369
SCN9A (biochemical pActivity 6.02; cellular pActivity 6.02) -> PD191574
SCN9A (biochemical pActivity 6.02; cellular pActivity 6.02) -> PD192281
SCN9A (biochemical pActivity 6.03) -> PD190532
SCN9A (biochemical pActivity 6.03) -> PD190759
SCN9A (biochemical pActivity 6.03) -> PD191038
SCN9A (biochemical pActivity 6.03; cellular pActivity 6.03); KCNH2 (cellular pActivity 4.8) -> PD189731
SCN9A (biochemical pActivity 6.04) -> PD190409
SCN9A (biochemical pActivity 6.04) -> PD190658
SCN9A (biochemical pActivity 6.04) -> PD191291
SCN9A (biochemical pActivity 6.04) -> PD191507
SCN9A (biochemical pActivity 6.04; cellular pActivity 6.04) -> NAV 26
SCN9A (biochemical pActivity 6.04; cellular pActivity 6.04) -> PD191781
SCN9A (biochemical pActivity 6.04; cellular pActivity 6.04); SCN10A (biochemical pActivity 5.47) -> PD191854
SCN9A (biochemical pActivity 6.05) -> PD189642
SCN9A (biochemical pActivity 6.05) -> PD190542
SCN9A (biochemical pActivity 6.05) -> PD190657
SCN9A (biochemical pActivity 6.05) -> PD191293
SCN9A (biochemical pActivity 6.05); NTRK1 (biochemical pActivity 7.31) -> PD189662
SCN9A (biochemical pActivity 6.05; cellular pActivity 6.05) -> PD191857
SCN9A (biochemical pActivity 6.05; cellular pActivity 6.05) -> PD192162
